Organism: Homo sapiens
Source: Harmonizome dataset DisGeNET Gene-Disease Associations
Set type: disease
Association: gene-disease associations curated from genetic association studies
Measurement: genetic association by data aggregation from genome-wide association and other genetic association studies

Genes (17):
INSM1, DROSHA, PDE4DIP, CRX, PCDHGA3, SMARCB1, MYC, CRB3, ASMT, MYCN, TPH1, NEUROD4, DICER1, PHOX2B, NIBAN1, RB1, CD99

Gene list: Pineoblastoma
A pineal gland neoplasm located_in the brain. (Human Disease Ontology, DOID_1664)
Link: https://www.disgenet.org/browser/0/1/0/C0205898
